Organism: Arabidopsis thaliana
Source: Gene Ontology annotations
Aspect: biological process
Evidence codes: IBA biological aspect of ancestor; IEA electronic annotation; ISS sequence or structural similarity

Genes annotated directly (3):
- HRS1: acts upstream of or within, ISS PMID:9684861 | involved in, IEA; IBA
- AT3G02760 (Class II aaRS and biotin synthetases superfamily protein): involved in, IEA; IBA
- AT5G03406 (Class II aaRS and biotin synthetases superfamily protein): involved in, IBA

GO term: histidyl-tRNA aminoacylation
The process of coupling histidine to histidyl-tRNA, catalyzed by histidyl-tRNA synthetase. The histidyl-tRNA synthetase is a class-II synthetase. The activated amino acid is transferred to the 3''-OH group of a histidine-accetping tRNA.
Identifier: GO:0006427
Parent terms: is a tRNA aminoacylation for protein translation
